Organism: Homo sapiens
Source: miEAA, miRTarBase mature

microRNAs (6):
- hsa-miR-186-5p
- hsa-miR-193b-3p
- hsa-miR-23b-3p
- hsa-miR-30d-5p
- hsa-miR-615-3p
- hsa-miR-744-5p

microRNA set: NMT1
